WAY-642789
Homo sapiens, Probes & Drugs

Targets (4):
- ALDH1A1 (aldehyde dehydrogenase 1 family member A1): biochemical pActivity 5.0
- FTL (ferritin light chain): biochemical pActivity 4.7
- POLB (DNA polymerase beta): biochemical pActivity 4.6
- TDP1 (tyrosyl-DNA phosphodiesterase 1): biochemical pActivity 4.65
